cysteine metabolic pathway
Rattus norvegicus, Rat Genome Database Pathway Ontology annotations

Those metabolic reactions involved in the synthesis, utilization and/or degradation of cysteine, a non-essential amino acid that could be essential in certain cases. Its side chain contains a sulfhydryl group that is readily oxidized to form the cystine dimer covalently linked by a disulfide bond.

Identifier: PW:0000049
Parent terms: is a hydrophilic amino acid metabolic pathway
Evidence codes: ISO sequence orthology

Genes annotated directly: ISO from SMPDB (8):
Cars1, Cdo1, Cth, Ctns, Gclc, Gclm, Got1, Mpst
